Organism: Macaca mulatta
Source: Gene Ontology annotations
Aspect: biological process
Evidence codes: IBA biological aspect of ancestor; IEA electronic annotation

Genes annotated directly (5):
- SIX3 (SIX homeobox 3): involved in, IEA
- TDRD7 (tudor domain containing 7): involved in, IEA; IBA
- MAF (MAF bZIP transcription factor): involved in, IBA
- PLAAT3 (phospholipase A and acyltransferase 3): involved in, IBA
- NF2 (NF2, moesin-ezrin-radixin like (MERLIN) tumor suppressor): involved in, IEA

Further genes annotated to more specific terms (6):
ATF4 TMOD1 PROX1 EPHA2 BFSP1 PROX2

GO term: lens fiber cell differentiation
The process in which a relatively unspecialized cell acquires specialized features of a lens fiber cell, any of the elongated, tightly packed cells that make up the bulk of the mature lens in the camera-type eye. The cytoplasm of a lens fiber cell is devoid of most intracellular organelles including the cell nucleus, and contains primarily crystallins, a group of water-soluble proteins expressed in vary large quantities.
Identifier: GO:0070306
Synonyms: lens fibre cell differentiation
Parent terms: is a epithelial cell differentiation; part of lens development in camera-type eye
Child terms with annotated genes: lens fiber cell development (6)
